# 16239301-SuppTable2a

Organism: Homo sapiens
Source: Harmonizome dataset GeneSigDB Published Gene Signatures
Set type: PubMedID
Association: gene-PubMedID associations by PubMedID of publication reporting gene signature
Measurement: association by data aggregation

Genes (181):
ACAT2, ACD, ACOX2, ACTN1, ADCY9, ADISSP, AEN, AGPAT5, AKAP1, AMD1, AMFR, ANGEL1, AP3S2, ASB13, ATF5, ATP5F1D, AUNIP, B4GALT5, BOP1, BTN3A3, BYSL, CA12, CAD, CAP2, CC2D1A,
CCDC85B, CCDC86, CCT6A, CELSR1, CHSY1, COLGALT1, CXCL12, CYP2B6, DAXX, DDX49, DDX54, DDX56, DPH2, E2F5, EGLN2, ELOVL2, ENTR1, ERLIN1, ESF1, EXOSC2, F12, FAM120C, FAM216A, FAS, FEN1,
FJX1, FKBP4, FXN, GAL, GATAD2A, GEMIN4, GREB1, GRSF1, GRWD1, HAUS7, HERC5, HEY2, HSPA4, HSPD1, IFRD2, IGFBP4, ILF3, IMP4, ISOC2, ITGA6, LARP1, LMNB2, LRP8, MICB, MREG,
MRPL35, MRPL4, MRPS2, MSX2, MT1X, MTA1, MYBL1, MYC, MYO19, NASP, NCDN, NEDD9, NEK3, NLE1, NOC3L, NOLC1, NOP16, NOP56, NPM3, NUCLEOLIN, NUDC, OGA, OGFOD1, OLFM1, OLFML3,
OSGEP, PAICS, PAK1IP1, PCP4, PDCD11, PDCD4, PFAS, PFKFB3, PNO1, POLD2, POLR1E, POLR2C, PPAT, PPIF, PPM1G, PPP1R14B, PPRC1, PRMT1, PRMT7, PRPF4, PTBP1, PUM3, PUS1, PUS7, RAB31,
RARA, RASGRP1, RASSF1, RBM38, RMND1, RNASEH1, RNF41, RRP9, RRS1, SHMT2, SIAH2, SINHCAF, SLA2, SLC25A12, SLC25A17, SLC29A1, SLC39A4, SLC7A5, SLCO4A1, SMARCC1, SPINK4, SSRP1, TAF1C, TCF3, TCOF1,
TFAM, TFF1, TIMM44, TKT, TMEM109, TNFRSF10B, TNPO2, TOMM40, TRAF2, TRMT1, TRMT61A, TRPC1, TRPV4, TSKU, TSR1, TUBA4A, TUBB2A, TWNK, TXLNG, UBE2G2, UBIAD1, UNKL, UTP25, WARS1, WDR3,
WDR74, WDR77, XRCC3, ZDHHC18, ZNF696, ZPR1

Study: PMID:16239301
Link: http://genesigdb.org/genesigdb/signaturedetail.jsp?signatureId=16239301-SuppTable2a
